# GOBP_RESPONSE_TO_COCAINE

Organism: Homo sapiens
Source: MSigDB 2026.2.Hs, GO biological process

response to cocaine

Members (41):
- PITX3 (paired like homeodomain 3)
- EN1 (engrailed homeobox 1)
- GRIA1 (glutamate ionotropic receptor AMPA type subunit 1)
- FOSB (FosB proto-oncogene, AP-1 transcription factor subunit)
- ACOD1 (aconitate decarboxylase 1)
- MYRF (myelin regulatory factor)
- CACNG4 (calcium voltage-gated channel auxiliary subunit gamma 4)
- SNCA (synuclein alpha)
- TGM2 (transglutaminase 2)
- CRHBP (corticotropin releasing hormone binding protein)
- MDM2 (MDM2 proto-oncogene)
- DRD4 (dopamine receptor D4)
- EFTUD2 (elongation factor Tu GTP binding domain containing 2)
- SMAD3 (SMAD family member 3)
- RGS4 (regulator of G protein signaling 4)
- SLC6A4 (solute carrier family 6 member 4)
- ST8SIA2 (ST8 alpha-N-acetyl-neuraminide alpha-2,8-sialyltransferase 2)
- HSP90AA1 (heat shock protein 90 alpha family class A member 1)
- SLC1A1 (solute carrier family 1 member 1)
- DRD3 (dopamine receptor D3)
- GRM2 (glutamate metabotropic receptor 2)
- HDAC5 (histone deacetylase 5)
- MBD1 (methyl-CpG binding domain protein 1)
- CCNA2 (cyclin A2)
- DNMT3A (DNA methyltransferase 3 alpha)
- DRD2 (dopamine receptor D2)
- HTR2A (5-hydroxytryptamine receptor 2A)
- OXT (oxytocin/neurophysin I prepropeptide)
- SLC1A3 (solute carrier family 1 member 3)
- CREB1 (cAMP responsive element binding protein 1)
- CHRNB2 (cholinergic receptor nicotinic beta 2 subunit)
- CARTPT (CART prepropeptide)
- OPRK1 (opioid receptor kappa 1)
- ABAT (4-aminobutyrate aminotransferase)
- TACR3 (tachykinin receptor 3)
- SMPD1 (sphingomyelin phosphodiesterase 1)
- FADD (Fas associated via death domain)
- FYN (FYN proto-oncogene, Src family tyrosine kinase)
- MAPRE3 (microtubule associated protein RP/EB family member 3)
- PNOC (prepronociceptin)
- SLC1A2 (solute carrier family 1 member 2)

Exact source: GO:0042220
